Organism: Mus musculus
Source: Gene Ontology annotations
Aspect: molecular function
Evidence codes: ISO sequence orthology

Genes annotated directly (1):
- Akr1b1 (aldo-keto reductase family 1 member B): enables, ISO

GO term: cis-1,2-dihydro-1,2-dihydroxynaphthalene dehydrogenase activity
Catalysis of the reaction: cis-1,2-dihydronaphthalene-1,2-diol + NAD+ = naphthalene-1,2-diol + NADH + H+.
Identifier: GO:0018505
Synonyms: 1,2-dihydroxy-1,2-dihydroxynaphthalene dehydrogenase activity
Parent terms: is a oxidoreductase activity, acting on the CH-CH group of donors, NAD or NADP as acceptor
